# Severe viral infection

Organism: Homo sapiens
Source: Human Phenotype Ontology gene annotations

An unusually severe viral infection.

Genes with this phenotype in their diseases (12):
- NFKBIA (NFKB inhibitor alpha): Hypohidrotic ectodermal dysplasia with immunodeficiency (ORPHA:98813, occasional)
- CTPS1 (CTP synthase 1): combined immunodeficiency due to CTPS1 deficiency (OMIM:615897)
- IKBKG (inhibitor of nuclear factor kappa B kinase regulatory subunit gamma): Hypohidrotic ectodermal dysplasia with immunodeficiency (ORPHA:98813, occasional)
- CD3D (CD3 delta subunit of T-cell receptor complex): immunodeficiency 19 (OMIM:615617, 2/2)
- FOXN1 (forkhead box N1): T-cell immunodeficiency with thymic aplasia (ORPHA:83471, frequent)
- STAT2 (signal transducer and activator of transcription 2): primary immunodeficiency with post-measles-mumps-rubella vaccine viral infection (OMIM:616636, 3/5)
- IL27RA (interleukin 27 receptor subunit alpha): Immunodeficiency 134 (Epstein-Barr virus-specific) (OMIM:621405, 2/2)
- IARS2 (isoleucyl-tRNA synthetase 2, mitochondrial): Leigh syndrome (ORPHA:506, frequent)
- TLR7 (toll like receptor 7): immunodeficiency 74, COVID-19-related, X-linked (OMIM:301051, 4/4)
- ZNFX1 (zinc finger NFX1-type containing 1): immunodeficiency 91 and hyperinflammation (OMIM:619644, 15/15)
- DOCK8 (dedicator of cytokinesis 8): combined immunodeficiency due to DOCK8 deficiency (OMIM:243700, 18/136)
- ADORA2A (adenosine A2a receptor): Acute encephalopathy with biphasic seizures and late reduced diffusion (ORPHA:363549, frequent)

Genes in whose patients this phenotype was looked for and not seen (2):
- ISG15 (ISG15 ubiquitin like modifier): Mendelian susceptibility to mycobacterial diseases due to complete ISG15 deficiency (OMIM:616126, 0/3)
- TAP2 (transporter 2, ATP binding cassette subfamily B member): MHC CLASS I DEFICIENCY 2 (OMIM:620813, 0/3)

Further genes annotated to more specific terms (25):
BLM, CARD11, CD27, CD70, DEF6, DMRT2, DNASE2, DOCK2, FCGR3A, IKZF2, IL2RA, IRF4, IRF7, ITPR3, MAGT1, MCM10, PGM3, RAC2, RAG1, SASH3, SH2D1A, STAT5B, TGFB1, TRAC, XIAP

Identifier: HP:0031691
Parent terms: is a Severe infection
Child terms with annotated genes: Severe cytomegalovirus infection (6); Severe Epstein Barr virus infection (4); Severe varicella zoster infection (16); Severe SARS-CoV-2 infection (1); EBV meningitis (1); Severe influenza infection (2)
